# pre-miRNA binding

Organism: Homo sapiens
Source: miEAA, miRPathDB GO Molecular function mature

microRNAs (2):
- hsa-miR-107
- hsa-miR-1184
